# reticulum trabeculare

Organism: Homo sapiens
Source: Harmonizome dataset TISSUES Curated Tissue Protein Expression Evidence Scores
Set type: tissue
Association: protein-tissue associations by integrating evidence from manual literature curation
Measurement: association by literature curation

A trabeculum of loose fibers found at the iridocorneal angle between the anterior chamber of the eye and the venous sinus of the sclera; the aqueous humor filters through the spaces between the fibers into the sinus and passes into the bloodstream. The reticulum is divided into a corneoscleral part and a uveal part; An area of tissue in the eye located around the base of the cornea, near the ciliary body, and is responsible for draining the aqueous humor from the eye via the anterior chamber. The tissue is spongy and lined by trabeculocytes; it allows fluid to drain into a set of tubes called Schlemm's canal flowing into the blood system. (BRENDA Tissue and Enzyme Source Ontology, BTO_0001605)

Genes (2):
- OPTN (optineurin)
- PDE5A (phosphodiesterase 5A)
